Relations of Homo sapiens RAB1A in MSigDB transcription factor motif sets, through Pathway Commons

RAB1A has its expression controlled by ATF3; CEBPA; CREB1; DBP; E4F1; HNF4A; IL10; MAFG; MECOM; MEIS1; NHLH1; NKX2-1; PAX4; SOX9; SP1; TCF3; TGIF1; XBP1; YY1; ZEB1.